short radius
Rattus norvegicus, Rat Genome Database, Mammalian Phenotype annotations

reduced length of the short bone of the lateral forearm

Identifier: MP:0004355
Synonyms: decreased redius length
Parent terms: is a decreased length of long bones; is a decreased radius size

Genes whose perturbation gives this phenotype (1):
- Nppc (natriuretic peptide C): PMID:29566041
